Organism: Mus musculus
Source: DoRothEA
Confidence scale: A (highest, curated) to E (lowest, predicted from motifs or co-expression)

Confidence A, negative mode of regulation (7):
- Acsl1 (acyl-CoA synthetase long-chain family member 1)
- Tuba1b (tubulin, alpha 1B)
- Apobr (apolipoprotein B receptor)
- Apoc3 (apolipoprotein C-III)
- Mmp9 (matrix metallopeptidase 9)
- Cpt1a (carnitine palmitoyltransferase 1a, liver)
- Ucp1 (uncoupling protein 1 (mitochondrial, proton carrier))

Confidence A, positive mode of regulation (28):
Apoa4, Pank1, Myc, Angptl4, Ptgs2, Cyp4a30b, Serpine1, Cyp4a32, Cd36, Apob, Nfkbia, Hmgcs1, Pck1, Ccnd1, Cyp4a10, Cyp1a1, Cyp4a31, Fads2, Lpl, Hmgcs2, Fabp3, Acox2, Apoa5, Acox1, Cyp7a1,
Apoa1, Fabp1, Mmp12

Transcription factor: Ppara (peroxisome proliferator activated receptor alpha)
